microRNA set: stearoyl-CoA 9-desaturase activity (GO:0004768)
Species: Sus scrofa
Database: miEAA, GO Annotations indirect mature

microRNAs (2):
ssc-let-7e, ssc-miR-125b
